ZBTB45 (zinc finger and BTB domain containing 45)
Homo sapiens, ChEA3 tissue library, muscle

Content: genes co-expressed with the factor in samples of this tissue

Co-expressed genes (300):
GFER, MRPS2, RAB1B, SPNS1, OGFOD2, NAA60, ZSWIM9, TGFBR3L, WDR24, SLX1A, ZNHIT2, CCNQ, RIPOR1, NUBP2, CENPBD1P, MBLAC1, PRRT3, TEPSIN, RNF166, E2F4, GPAA1, STUB1, OVCA2, CFAP410, ZNF316,
GRAMD1A, RNF126, THTPA, ARMC5, PRPF31, BAHD1, PLA2G15, C6orf47, JMJD8, INCA1, SPDYE12, KRT18P34, TMEM102, NRN1L, FADD, TMEM265, PCBP1, C1QTNF9B, PPP1R35, ALX3, RAET1G, ZNF174, ATG101, THAP3, RP11-108M9.5,
RP11-81A22.5, ABHD16A, TTC36, RNF26, DEF8, YPEL3, AC213203.1, TMEM256-PLSCR3, ARL6IP4, TEN1, SLC25A1P5, ZNF593, PPP1R9B, GPS2, LINC02881, ZNF205, POLDIP2, RPS6KB2, AGAP10P, SULT1A3, C14orf93, CCDC86, TSSK1A, RP11-10K17.3, MED16,
VPS51, ZFP41, HGS, GPR146, ASMTL, RP11-104G3.2, RP11-475I24.9, MANEAL, SULT1A2, RP11-763B22.3, KDM8, RP11-248C1.3, SERHL2, ZNF598, ABHD17A, ATP6V0C, KCNK4, FAM86FP, RP11-211N8.3, MAP1S, VPS9D1, GFOD3P, TMEM61, IMP3, RIOX1,
GABARAPL1, NOL12, SULT1A4, C8orf82, RP11-182J1.14, DUS2, AP000347.4, SELENON, PHKG2, GABARAP, NUDT14, GS1-259H13.13, PYY2, CELF6, RP5-1061H20.3, UBALD1, SLX1B, ALKBH6, GCSHP3, LIAT1, CHMP6, RP11-903H12.5, RP11-50E11.2, KCNE2, VPS11,
ABHD11, RP11-96L14.7, POLR2E, TIRAP, MC1R, INTS15, ZFTA, GLYCTK, OR6E1P, NUDT22, RP11-106M3.2, C11orf68, LRFN3, ZFP92, RP11-505K9.4, EEF2KMT, RPSAP41, PDPK1, GLUD1P3, CDIPTOSP, NAPRT, NKX6-2, AC090958.5, MYG1, ACR,
LA16C-306E5.2, RP11-723O4.3, SFTA2, RP11-204M4.2, MIPEPP3, RP11-369J21.13, AC018804.6, AC010547.9, NEURL4, ZNF319, SMIM2, ZBTB45P1, SIX5, ZNF444, FAM110A, RP11-322E11.6, SAPCD1, CSPG4P5, RPL13, ZNRF2P2, NUP210P3, ABHD8, RAB11B, GBGT1, PTCHD3P1,
RP11-746M1.8, ZSWIM8, IFITM4P, RP11-77K12.5, SPDYE18, GAPDHS, CFAP99, AC241585.1, RP11-119D9.4, CYP4F25P, RBM42, RP11-702H23.2, STRIP1, AGPAT1, PCBP2, AC027682.1, RFNG, CALHM6, AC007389.1, FKBP4, NR2F6, OR8T1P, AP003419.11, RP4-614O4.11, TOLLIP,
PPP1R2P6, TOMM40, RAB44, ANTXRL, OR7E101P, SUV39H1, DLGAP4, RAB3A, RP11-795F19.5, TDH, NUPR2, AGAP7P, RP11-73B2.6, ATE1OSP, AP002884.2, AL365273.1, PPP1R2P1, CD27, RP11-1221G12.2, FBXL15, E4F1, RP3-465N24.5, MT1X, ORAI3, KRTAP5-2,
RP11-401E5.2, HLA-J, RP11-262H14.11, POLD4, SRA1, PGA5, CPLX3, PFN1P3, HCG22, TUBA3D, IGHE, GLUD1P6, MUC22, ESRRAP2, RP11-1223D19.2, RP11-343C2.7, UOX, SMURF2P1, RNASE7, AC144568.4, TBL3, LMAN1L, REG3A, PGBD4P3, HLA-DRB6,
DEFB109D, TMUB1, CTC-459F4.6, GIMD1, KCTD21, AC131097.4, RP11-586K12.13, LRP3, GS1-600G8.4, AC025263.3, CEACAM20, FAM187B2P, NCBP2L, RNASE2, CDK3, TMEM247, TRIM26BP, ZC3H3, TBC1D25, RP11-15B24.3, OOSP1, ZDHHC4, FAM25A, RP11-274B21.12, RP11-495P10.9,
FAM25BP, ESS2, CLEC20A, DNAJC30, WHR1B, ACAA1, TMEM139, AC005779.2, XXBAC-BPG181B23.6, TP53TG3D, AC005255.5, PPP1R2P2, ENPP7P3, RP11-403P17.5, FAM86HP, C20orf204, RP11-727A23.1, RP11-322N21.2, SIGLEC22P, HLA-K, R3HDM4, RP11-343C2.9, CYP4F2, C3orf85, CTD-2285G11.1
